Gene list: SW1783_CENTRAL_NERVOUS_SYSTEM
Species: Homo sapiens
Database: Harmonizome dataset CCLE Cell Line Proteomics
Description: Anaplastic Astrocytoma cell line (Cancer Cell Line Encyclopedia)
Link: https://depmap.org/portal/cell_line/SW1783_CENTRAL_NERVOUS_SYSTEM
Set type: cell line
Association: gene-cell line associations by differential expression of genes across cell lines
Measurement: protein expression by mass spectrometry

Genes (349):
PSPH, MUS81, MAT1A, ZNF24, DPH2, TSPAN4, MTERF3, FGD4, ZNG1A, CFAP36, ISCA2, KRI1, NLRP2, MT1G, CUEDC2, RALGAPB, RC3H2, MPHOSPH10, HECTD3, SFT2D3, ALDH3A1, CIP2A, HEATR5B, HSD17B2, IFI30,
PCID2, RIC8B, TCL1A, SYF2, COXFA4L3, CFAP298, CTNNA2, EIF4E2, UTP3, CARMIL1, RCCD1, MSI1, NOS3, NRBP1, UAP1, RWDD2B, TNS2, PPP1R12C, RB1, TES, NUMA1, SHARPIN, CORO7, ASCC3, TCF25,
ALG13, CLIC4, HYI, RPS25, TRIP13, STX6, KRT16, PRSS8, PQBP1, SHANK2, MYO1B, SMNDC1, TSLIG2, HSP90B1, EEA1, ECT2, ENO1, ELMOD2, DDX20, CNTLN, AP2B1, RRBP1, RPL38, CDC7, ARPC3,
SEC22A, POLR2K, ATP5MJ, N4BP2, HMGCS1, NVL, ACAD10, GMPR2, FAT4, PACSIN2, PTPN14, MAP7, AUP1, MAPK1, NIPSNAP3A, ELAVL1, MRPS18C, GRPEL1, RGP1, GOLGA4, NKAP, KPNB1, MFSD12, SRPRB, GPS1,
ACTB, REXO2, CAPZB, COX17, FOXO3, KCTD5, FAM177A1, CHKB, SUSD2, EXOC5, MTX1, HLCS, RPP38, SP100, TGFBRAP1, SFSWAP, HMBOX1, MTMR14, GNG7, GSS, KYAT3, MMAA, CTCF, KIF18A, AGL,
IFIT2, LAMTOR3, ARHGEF16, CD38, PANK2, NAA40, LSP1, MARCKSL1, RFX1, MICOS10, GATAD2A, ACADS, DDX49, ABI1, UBAP2, LENG8, ANGEL2, EMG1, RNASEH2B, GNL1, PSMG1, LYSMD1, GLRX5, AGO3, GCFC2,
KIF13A, GDPD1, ETFDH, SF3B4, VIPAS39, PHF10, AP3D1, EXOSC7, TMA7, NDUFS6, DDX56, CYC1, AFDN, HK1, TLN1, FAHD2B, SPANXB1, PUM2, BCORL1, SCLY, NUDT4, GNG5, POR, PELI2, SDAD1,
RNF2, RAB20, LRP2, MSN, MYD88, RASSF8, TAF9B, SFR1, ALCAM, NMT2, APMAP, STRBP, MED22, DIAPH1, MFAP1, ENOSF1, ACTN1, CES1, SORBS1, CNOT11, NHSL1, ERCC2, FBXO7, NAA50, ABLIM3,
HMGN1, RPL11, RETREG3, RAB1B, STON1, PICALM, UGGT1, SPINT1, CGAS, TOR3A, CA1, MYO1E, FABP5, AKT1S1, HSPA8, RBM19, MRPL50, KLC3, ARFGAP3, ANAPC16, YY1AP1, MAFG, RPRD2, GOLGA7B, HGH1,
MRPS26, VKORC1L1, PMM2, COPA, KXD1, GEMIN5, NUDT16L1, REXO4, PRORP, CDK3, UQCRB, DGCR8, ARAP1, SNAP23, SUZ12, HKDC1, ANKRD13D, NAE1, LMCD1, TMEM209, FTSJ1, TRUB1, FXN, ACO1, RPL3,
KRT4, ZNF592, COA4, RNF113A, SLX4, MTHFD1L, ABHD11, COL4A5, ATPAF1, UBE2V2, AK2, LCLAT1, LPIN3, CNTRL, ATP13A3, QPRT, TMEM98, ESPN, CRYZ, GTPBP3, POLE, TSC22D4, PTS, NELFE, DIS3L,
IRS2, TUBA4A, EP400, BSG, AZI2, DDX18, BAX, ITGB2, CEP63, DUSP11, ADIRF, PYM1, SRP19, CTPS2, HLA-A, IRAK4, PSMD2, EIF4E, HDGFL3, IGF2BP2, VEZT, MRPL42, WIZ, CLIC6, NUP62,
OAF, ITCH, BIN1, POLR2E, HSPA6, IDH3A, MAP2, NOMO1, ZNF280D, UBA5, VPS18, OSBPL11, ATAD2B, NHSL3, ATP6V1E1, ENOX1, RIGI, KIFC1, RPL18, ARFGEF2, DNPH1, ITGB1BP1, STRN, NUP37, BST1,
PML, BRD1, EXOSC5, ITPRIPL2, SLC5A6, MCM2, TMED5, CEP20, OXSM, TMEM237, CNNM2, NDUFA8, UBE2L3, TICAM2, PPP4R2, PDCD4, GNAS, PPP6R1, KRT13, PRDM10, SRSF10, ZNF106, ANXA8, MRPS30
